RPL37AP8 (Homo sapiens): relations recorded in curated interaction databases

RPL37AP8 interacts with CCNF (BioGRID) [PMID 33729478]; MEPCE (BioGRID) [PMID 29845934]; PDIA6 (IntAct/BioGRID) [PMID 30021884]; TRIM37 (BioGRID) [PMID 33194618].